Organism: Homo sapiens
Source: Enrichr library PFOCR Pathways 2023
Set type: genes read from a pathway figure of a published paper
Resource: https://pfocr.wikipathways.org/

Genes (12):
- TSC2 (TSC complex subunit 2)
- GRB2 (growth factor receptor bound protein 2)
- RHEB (Ras homolog, mTORC1 binding)
- INSR (insulin receptor)
- MTOR (mechanistic target of rapamycin kinase)
- PDK2 (pyruvate dehydrogenase kinase 2)
- PDK1 (pyruvate dehydrogenase kinase 1)
- IGF1R (insulin like growth factor 1 receptor)
- INS2
- INS (insulin)
- TSC1 (TSC complex subunit 1)
- ELK1 (ETS transcription factor ELK1)

Gene list: PMC3843359 F2
Study: PMC3843359
